Relations of Homo sapiens SLC26A8 in curated interaction databases, through Pathway Commons

SLC26A8 interacts with CFTR (IntAct) [PMID 22121115]; NXF1 (BioGRID) [PMID 7707528]; RACGAP1 (IntAct/BioGRID/HPRD) [PMID 9497316, 11278976].